Organism: Homo sapiens
Source: miEAA, GO Annotations indirect mature

microRNAs (216):
hsa-miR-5011-5p, hsa-miR-6083, hsa-miR-4797-5p, hsa-miR-6074, hsa-miR-1277-5p, hsa-miR-5692b, hsa-miR-4424, hsa-miR-196b-3p, hsa-miR-450b-5p, hsa-miR-4795-5p, hsa-miR-5006-3p, hsa-miR-6887-5p, hsa-miR-4735-5p, hsa-miR-367-3p, hsa-miR-26a-5p, hsa-miR-24-3p, hsa-miR-299-3p, hsa-miR-7151-3p, hsa-miR-30c-5p, hsa-let-7e-5p, hsa-miR-106a-5p, hsa-miR-4719, hsa-miR-548aj-3p, hsa-miR-25-3p, hsa-miR-93-5p,
hsa-miR-512-3p, hsa-miR-106b-5p, hsa-miR-8070, hsa-miR-629-5p, hsa-miR-4701-3p, hsa-miR-3907, hsa-miR-4538, hsa-miR-6736-5p, hsa-miR-3163, hsa-let-7b-5p, hsa-miR-323a-5p, hsa-miR-128-3p, hsa-miR-151a-3p, hsa-miR-302a-3p, hsa-miR-218-5p, hsa-miR-379-5p, hsa-miR-4453, hsa-miR-563, hsa-miR-570-3p, hsa-miR-3200-5p, hsa-miR-576-3p, hsa-miR-4423-3p, hsa-miR-876-3p, hsa-miR-101-3p, hsa-miR-6807-5p,
hsa-miR-6511a-5p, hsa-let-7d-5p, hsa-miR-642a-5p, hsa-miR-107, hsa-miR-125b-5p, hsa-miR-137-3p, hsa-miR-328-5p, hsa-miR-4641, hsa-miR-520a-3p, hsa-miR-96-5p, hsa-miR-5681b, hsa-miR-6831-5p, hsa-miR-132-3p, hsa-miR-302e, hsa-miR-7109-5p, hsa-miR-4438, hsa-miR-30e-5p, hsa-miR-372-3p, hsa-miR-302f, hsa-miR-520g-3p, hsa-miR-1266-5p, hsa-miR-17-5p, hsa-miR-548aq-3p, hsa-miR-519d-5p, hsa-miR-363-3p,
hsa-miR-92a-3p, hsa-miR-625-3p, hsa-miR-3133, hsa-miR-498-5p, hsa-miR-548ae-3p, hsa-miR-186-5p, hsa-miR-3927-3p, hsa-miR-181d-5p, hsa-miR-203a-3p, hsa-miR-4999-5p, hsa-miR-8066, hsa-miR-10a-5p, hsa-miR-181a-5p, hsa-miR-380-3p, hsa-miR-20b-5p, hsa-miR-519d-3p, hsa-miR-548am-3p, hsa-miR-4317, hsa-miR-6793-5p, hsa-miR-4718, hsa-miR-4536-5p, hsa-miR-299-5p, hsa-miR-374a-5p, hsa-miR-6839-3p, hsa-miR-6797-3p,
hsa-miR-1910-3p, hsa-miR-181b-5p, hsa-miR-302d-3p, hsa-miR-370-3p, hsa-miR-520e-3p, hsa-miR-1305, hsa-miR-30a-5p, hsa-miR-4775, hsa-miR-1537-5p, hsa-miR-5589-5p, hsa-miR-410-3p, hsa-miR-181c-5p, hsa-miR-106b-3p, hsa-miR-7107-5p, hsa-miR-369-3p, hsa-miR-520h, hsa-miR-2682-5p, hsa-miR-6516-3p, hsa-miR-4476, hsa-miR-5011-3p, hsa-miR-769-3p, hsa-miR-4518, hsa-miR-411-5p, hsa-miR-124-3p, hsa-miR-205-3p,
hsa-miR-1234-3p, hsa-miR-6748-5p, hsa-miR-2276-5p, hsa-miR-380-5p, hsa-miR-1278, hsa-miR-578, hsa-miR-625-5p, hsa-miR-3685, hsa-miR-582-5p, hsa-miR-6876-5p, hsa-miR-6808-5p, hsa-miR-484, hsa-miR-34b-5p, hsa-miR-520c-3p, hsa-miR-590-3p, hsa-miR-619-5p, hsa-miR-100-5p, hsa-miR-1-3p, hsa-miR-6792-5p, hsa-miR-215-5p, hsa-miR-3916, hsa-miR-374b-5p, hsa-miR-5089-5p, hsa-miR-4668-5p, hsa-miR-3134,
hsa-miR-3201, hsa-miR-4731-5p, hsa-miR-6795-5p, hsa-miR-449c-5p, hsa-miR-4755-5p, hsa-miR-3529-5p, hsa-miR-383-3p, hsa-miR-6504-3p, hsa-miR-6885-5p, hsa-miR-423-3p, hsa-miR-373-3p, hsa-miR-5692c, hsa-miR-6076, hsa-miR-196a-5p, hsa-miR-15b-5p, hsa-miR-190a-3p, hsa-miR-384, hsa-miR-651-3p, hsa-miR-4682, hsa-miR-6892-3p, hsa-miR-337-3p, hsa-miR-3613-3p, hsa-miR-302c-3p, hsa-miR-520b-3p, hsa-miR-6872-3p,
hsa-let-7a-5p, hsa-miR-140-5p, hsa-miR-30d-5p, hsa-miR-6506-5p, hsa-miR-4639-5p, hsa-miR-30b-5p, hsa-miR-302b-3p, hsa-miR-6885-3p, hsa-miR-4791, hsa-miR-216b-5p, hsa-miR-32-5p, hsa-miR-6759-5p, hsa-miR-192-5p, hsa-let-7a-3p, hsa-miR-6893-5p, hsa-miR-6823-5p, hsa-miR-510-5p, hsa-miR-335-5p, hsa-miR-202-5p, hsa-miR-125a-5p, hsa-miR-142-3p, hsa-miR-520d-3p, hsa-miR-378a-3p, hsa-miR-940, hsa-miR-4318,
hsa-miR-1262, hsa-miR-6759-3p, hsa-miR-20a-5p, hsa-miR-16-2-3p, hsa-miR-26b-5p, hsa-miR-548ah-3p, hsa-miR-526b-3p, hsa-miR-2392, hsa-miR-548j-3p, hsa-miR-3924, hsa-miR-2681-5p, hsa-miR-4666b, hsa-miR-195-3p, hsa-miR-129-5p, hsa-miR-548x-3p, hsa-miR-92b-3p

microRNA set: RNA 3'-end processing (GO:0031123)
